Factor: BRD2 (bromodomain containing 2) (part 6 of 9)
Species: Homo sapiens
Database: GTRD 20.06
Method: at least one ChIP-seq meta-cluster of the factor in the promoter, -1000 to +100 bp from the transcription start site

Bound genes, continued:
NT5C, DNAJB5, TMEM238, ENSG00000277986, AC079174.1, RBM12B-AS1, ENSG00000225720, AL359317.1, ENSG00000260669, CACNA1D, EXOSC4, KCTD6, SMIM2-AS1, AC027307.1, LINC01210, SEPTIN7P13, ENSG00000228242, IK, LIMK1, EEFSEC, ENSG00000266501, LINC03051, TOMM20L, TDRD12, AC004706.1,
STOML2, IFIT1, FAAP24, NDUFAF6, AC100778.3, ENSG00000232909, AEBP2, JAKMIP3, MED10, ATRAID, CIB4, SNAPIN, ENSG00000279827, ZNF367, HIF1AN, AL591504.1, PALM2AKAP2, KHDRBS2, TMED4, CSK, PTHLH, LOC105370941, FREM1, ENSG00000262099, RNU4ATAC9P,
WDR17, CTNNA3, ENSG00000272524, ZNF407, ACSF2, UBE2E2-DT, PIGT, EVPL, TMEM17, RB1CC1, AC022613.2, KIF21B, ENSG00000223398, ENSG00000244239, SLC2A4RG, YTHDF2, AC021549.1, PSMB2, ANKRD52, PPP2R5D, ENSG00000258577, ENSG00000271109, CERS1, CD44-DT, STX1B,
DNAH8, DAAM1, TRIL, NPRL2, AC019257.2, FGFR3, LOC124904963, AL591623.1, MIR193BHG, ASB16-AS1, ENSG00000230284, OSTC, ENSG00000231523, DMAP1, TTYH1, ENSG00000225521, RNVU1-4, NONO, LAX1, KRT7-AS, POLD2, AL354811.1, BGLAP, CCDC148, HSPB2,
PCDHA12, ENSG00000279066, ENSG00000225914, PPFIA1, ENSG00000236318, EXOC2, CLSPN, ENSG00000272801, EED, PCED1B-AS1, KRT18P55, ATP6V0CP3, SFI1, POLH, PSMG2, ENSG00000271880, CXXC5, ENSG00000237042, ATXN7, FAM131C, AL358075.1, NECAB1, PPP1R14C, SIK3, NRSN2-AS1,
XPR1, DENND4C, CDCA3, ARSG, LOC105375924, ENSG00000260352, NUDT18, AC008945.1, CHURC1, ENSG00000268750, ENSG00000270775, TMEM150A, DNAL4, MAP3K12, IL33, MIR7111, ESYT1, OARD1, PCNA, RPS13, LOC100128674, ABRACL, ZSCAN16, COL22A1, CCDC34,
ENSG00000219928, NOVA2, AL137009.1, MEGF11, P2RX4, CCDC140, COX10, FAR2-AS1, TCHP, ZNF860, TRAV39, AC026401.2, BBOX1, ACTN1, NKAPP1, SLC3A2, HEMK2, ENSG00000279858, AC106028.2, CAPN10, LAD1, ENSG00000280734, AC015871.4, ENSG00000235237, SDCBP,
CC2D1B, ENSG00000253507, CHRNA7, ZNF775-AS1, ENSG00000233797, AC116025.2, C1QTNF6, ENSG00000254706, LINC02733, STAG3L5P, ENSG00000259348, PLAAT1, RN7SL734P, CAT, CAPN15, AC051619.6, SULT2B1, ENSG00000280405, NUDT10, NDUFA3, SPECC1L-ADORA2A, F12, DDR2, ENSG00000216331, ECE2,
CFAP74, CHKB-CPT1B, ENSG00000271335, RFX3, ENSG00000230530, ABHD12, NXT1, KCNIP1, CHST12, LOC105379109, OSBPL11, ENSG00000268784, PSMA2P3, GLB1L2, AC020658.5, ZNF568, MIR5708, ENSG00000214265, AL161785.3, TMX3, TMEM62, ENSG00000223452, EIF4E, PLEKHA7, SYT11,
ENSG00000265179, ENSG00000238290, TRAPPC2L, ROMO1, OXSM, ENSG00000257341, TUB, ZMAT3, FBRS, SEC61G, SSBP3, RPP38, DNAJB13, CD3E, CCL20, PERM1, AKR1B1, SIN3B, AC130404.1, AC123912.4, LOC124907725, KRT14, COL2A1, ENSG00000249019, SUSD6,
MSANTD2-AS1, AC243585.2, RGS12, MAPK8IP1, AL136982.7, CPSF7, RNU1-2, ZNF446, PCOLCE, STAT6, TRAJ2, SNORA20, ENSG00000258125, ENSG00000179038, ENSG00000232212, LINC00940, E4F1, AC005906.2, FKBP3, HOXC-AS2, ENSG00000271581, FZD10-AS1, PCDHGA4, DUX4L32, LIG1,
CDC37L1, LOC124905258, LINC01018, GLRB, TNFRSF8, PSMB10, ENSG00000229970, ENSG00000266865, LCOR, TMPRSS3, ZNF254, BANK1, WDR86, PON2, SHMT1, DRG1, F11R, NEURL4, ENSG00000215154, NAPRT, TTC12, ZNF787, S100A10, ENSG00000255968, PTPN13,
ZXDB, UBE2L6, ENSG00000229401, CABIN1, ENSG00000268357, ZCRB1, NTF4, ENSG00000244879, PCGF1, TNS2-AS1, MAGEA12, ZDHHC20, LOC101927344, PGAM2, OPRD1, LOC105369885, AC010761.5, AC008522.1, GAL3ST4, AC010632.1, BIN1, TMEM185B, AC008738.1, ENSG00000231369, NSL1,
STX19, LYSMD2, SOX2, ENSG00000171570, LINC01433, RNF113B, KLRK1-AS1, SLC38A2, RNASEH2B, NSUN5P2, DNAJC3, AC078850.2, DND1, GNPNAT1, SKIDA1, HTR5A, MALT1-AS1, CERKL, LOC105374235, PRORP, TCP1, GDF5, RILPL2, LOC388282, RWDD1,
FAM24B, ENSG00000270475, AL021408.1, TMEM11, ARRDC3-AS1, ZBED8, CDC6, CCDC57, GALNTL5, MIR548AW, CLIC5, SNORA13, APOL1, MME, SHISA2, MAPK14, AC009061.1, KIAA1191P2, GJD2-DT, UROS, KLK8, PLK4, FMR1-AS1, ARAP1-AS2, NDFIP2-AS1,
CELF3, U47924.3, NSMF, ARPP19, ZNF696, TRGV7, ZNF154, GMCL1, RDH10, ENSG00000257179, EIF4E2, HK2, RPL15P1, ENSG00000274973, EI24, TMEM132A, TPCN1, ENSG00000251322, GYG1, PAOX, AC010913.1, ENSG00000261130, SLX9, FANCB, FXYD6,
IVD, ENSG00000265257, ERFE, LINC02572, ENSG00000267519, BEND4, ELP6, EDIL3, ENSG00000231793, CARD16, CCDC30, ENSG00000259522, RNF150, AC090617.1, AC068025.1, ENSG00000280089, ZDHHC6, PCDHB13, SCARF2, ENSG00000280161, KCTD11, BIRC7, ARMH3, CUTA, AC004223.2,
RAP2B, CD109, KLHL10, LINC02997, ACTR1B, LYPD6B, STAR, PCDHB3, CCDC174, DTD2, SNORD93, H2BC21, GSN, LSM5, PLEKHG6, LOC124904695, DMPK, ENSG00000236200, ENSG00000248503, TGFBR1, SNRNP27, PSMD1, ENSG00000229715, RNU7-148P, PRPF3,
PPP2R2D, TRAV13-2, ILF2P1, ENPP1, AC020928.2, SMC3, EMSY-DT, ENSG00000236269, MUC16, ENSG00000272897, ACTR3C, ENSG00000250900, TXN, ZCWPW2, DDX52, UST, WHRN, ENSG00000196951, ATRNL1, ENSG00000269421, AC092447.8, GMDS-DT, RGCC, ENSG00000214796, SLC39A9,
SEMA4F, ENSG00000232249, LOC101928093, MSH5-SAPCD1, IMPA1, DHFR2, HHIPL1, LIMCH1, STEAP1, SIRPA, CDCA7P1, KCTD10, CD81, CCDC77, BCAS2, ENSG00000238021, CNNM2, ARMC10, CEACAM16-AS1, FNDC11, ENSG00000213857, ENSG00000177337, CHILL1, IL7R, BLNK,
AJ003147.1, CD180, NUGGC, SOCS2-AS1, CACNB4, ENSG00000283117, RNU6-502P, MRPL51, RFX4, AC091212.1, HTR7, AL161937.1, CCNI2, PET117, H2BC17, RPS13P4, DOT1L, CAMK2B, OGA, ENSG00000267265, PCDHB10, CEDORA, OPHN1, TM4SF4, DNAAF11,
PTCH2, C7orf25, CENPM, MAU2, ATP6V1B1-AS1, ZBTB48, WTIP, CABLES2, AC025183.3, RRM2B, TMEM170A, LINC01586, ABHD14A, MTDHP3, APBA3, NRCAM, SLC25A46, SLC31A1, ENSG00000273269, CTTNBP2, CHML, LINC01895, TCEANC, THBS4-AS1, ENSG00000233723,
STX3, ILDR2, MIR130AHG, SCN3A, ENSG00000254456, C3orf36, MFN1, MIR5684, NPPB, MLLT1, PSMC3IP, ENSG00000234569, SLFN5, MAGED2, ENSG00000270435, KIF7, LYPD1, MIR4530, AKAP1-DT, ENSG00000256825, LARGE1, PIERCE2, ENSG00000182021, ENSG00000234663, SHROOM3,
RNA5SP406, ENSG00000278962, ENSG00000232698, YIPF4, PRAC2, ELMOD3, EFNA2, PPP1R14D, DTYMK, ILK, HNRNPA2B1, ENSG00000260282, WNT10A, WDR59, ABCB9, AKT1S1, CHDH, ENSG00000261522, KRT80, BPGM, TESK2, DNER, FBXO46, RN7SL108P, BCL2A1,
SLC25A21, SLC20A2, MPIG6B, MIER3, ENSG00000263307, LRP12, AL035427.1, LINC01524, ITGA2B, PLS1, ZDHHC21, IL12B, TMEM203, CCDC181, AL356019.1, FBXL19, AC000403.1, RNF19A, GABARAPL1, DNASE2, PPP6R2, SYNGR1, AC132872.2, SNORD50B, AL355994.3,
LPXN, LINC00466, BX322559.1, SEL1L, MIR155HG, ENSG00000255872, BCAT1, DTX4, RELCH, AL365255.1, CCNT2, LINC02010, TMEM18-DT, PIK3C2A, LETMD1, H2BC4, MESD, ENSG00000250629, AFF3, PURB, ENSG00000250398, ENSG00000257847, ENSG00000272172, NME1-NME2, PINLYP,
AC008641.1, EP400P1, ENSG00000258623, ZNF654, MGLL, HEXA, PFN4, RUVBL1-AS1, R3HDML, KIRREL1, AC016737.2, FOXK2, LRRC45, MAG, UQCC6, FAM171B, KLHL6, NPW, AC018553.2, ZSWIM8, HEATR6, ACAD8, TMEM230, TNK1, NKAIN2,
AGTPBP1, ENSG00000131982, TAOK3, GMNC, TMEM145, MAPK11, ENSG00000263312, FXN, CHMP1A, NUDT4, AC021016.3, ADAMTSL4, RSBN1L, PROX1-AS1, ENSG00000224556, IFITM10, ENSG00000279699, LIPA, TRBV24OR9-2, S100A8, AC138811.1, PHF11, ENSG00000274934, ENSG00000283321, ENSG00000283352,
CKAP2-DT, ZNF701, SSC4D, OLFM3, ARAP1, TRMT5, NCSTN, OSBP, ENSG00000283659, RPS14P10, ENSG00000272146, CLDN11, ADAMTSL5, MRPL30, BRD9P1, CENPX, ATAD5, LIG4, DLGAP5, DEAF1, ZFX-AS1, SLC66A1LP, NPHP3-AS1, ITPRIP, AC005972.3,
ENSG00000233038, DEXI, AC026124.2, NAT2, TPST1, TBC1D2, SORBS3, ENSG00000256948, ENSG00000264860, CHAC1, ENSG00000179082, MIR219A1, RPS27AP6, SLK, ZC3H7B, ENSG00000265028, ENTPD1-AS1, FITM2, NDUFV1, AL049874.3, LGR5, USP18, RN7SL521P, ENSG00000282501, AMN,
DNMT3B, SNHG28, RPL18P4, HS6ST3, SLC9D1, UMPS, LINC02941, ENSG00000281808, RPL26P8, ISOC2, SH2D3C, NAPA, NOVA1-DT, MAPK9-DT, LHX9, TMEM164, MIR3123, LRRC20, GRID1-AS2, OSBPL7, ENTPD6, MIR3142HG, AL133467.2, RPUSD2, PLPP1,
FARSB, FOXJ2, DPY19L3-DT, DUSP23, DDX21, PPFIBP1, C1QL4, CC2D2B, ENSG00000235151, AIFM2, ENSG00000271013, SMG7-AS1, AC010894.3, UBL3, AL583722.1, S100A12, LOC105370947, ACAP1, FCRL6, HNRNPA3P2, RPS25P7, C19orf25, TMEM126B, MPZL2, IGF1R,
P2RX1, SLCO4A1, FCHSD2, INSIG2, UBE2F, PDCD11, AC011374.1, ARL2-SNX15, ENSG00000233008, TBX18, HELLS, PCYT2, SYT10, SOX21-AS1, DIO2-AS1, ZDHHC17, FRA10AC1, LOC105372969, ENSG00000282827, PPM1K, MIR196A1, ENSG00000250247, AC012313.9, NOL4, MT-TS2,
ENSG00000272205, UTP23, UBE2E1, TSPAN32, RARS2, PPA1, ENSG00000252192, ENSG00000271547, AC027117.1, AMZ2, MIPEPP3, LINC02761, ZCCHC10, HCFC1, C5, AC010980.1, IL4I1, GATA5, ADAM33, AHRR, KPNB1-DT, IGSF8, SDF4, TTBK2, LINC02985,
RCOR2, ENSG00000279814, ENSG00000276116, NDST4, PRIM1, SEMA3D, AC009495.3, ENSG00000277072, RALA, ENSG00000227482, PCNX4, ZNF853, PLCG1, H3C9P, S100A6, RN7SL353P, AC095050.1, PEAK1, PFDN1, CD300LD-AS1, MCOLN2, DRC2, ENSG00000263551, ENSG00000259109, AC135048.3,
ENSG00000271474, PCDHGB1, LUC7L3, ENSG00000263405, COTL1, TBL3, IPO9-AS1, LIMD2, SYNCRIP, CCAR1, CUX2, RAD23B, MIR518A1, ANKFY1, RNFT2, FGF12, DNAAF1, CTSE, ENSG00000279481, SKAP1-AS2, ENSG00000266885, EXOSC6, AC006305.1, CDK6-AS1, AC093864.1,
RTN4R, IARS1, ZNF526, ADGRG3, IL6ST-DT, LINC03052, KANSL2, CATSPER2P1, ENSG00000260658, RBBP8NL, LINC01483, FAM120B, MIOS, TEDC2-AS1, ENSG00000274024, DYNLRB1, ENSG00000270766, AC074050.2, MON1A, ENSG00000223559, HTT, ENSG00000267173, RN7SL636P, HPD, SIGMAR1,
RNU6-1099P, ZNF326, TRIM54, RNVU1-1, PPP4R3A, AF131216.4, PPP4R3B-DT, PNMA3, PGAM1, CENPO, KHNYN, CFAP20DC, WFS1, HCG20, AKAP3, NRDE2, MFGE8, ENSG00000176124, AC084116.1, ENSG00000253543, SLC44A3, SH2D3A, ENSG00000279334, CHRNA5, LRFN3,
TMTC4, AC008543.5, ARHGEF12, AKAIN1, AC055811.3, SMAD3-AS1, ENSG00000268858, EVC, ENSG00000272068, ENSG00000178734, AL592071.1, LAT, DOLK, ENSG00000251526, AC109439.2, GLRX3, NR4A1, TECR, RTEL1, AC068205.1, G3BP2, ABTB2, HSP90AB3P, SUOX, AC004233.1,
KCNJ8, ENSG00000267532, AC080078.1, ADCYAP1, ENSG00000259404, ADAMTSL1, ENSG00000223797, GTF3A, LOC102724428, ABCC11, CMPK2, AP005264.1, SDHAP1, PSD4, NUP50, LRIG2, AC009086.2, GTF2A1, TMEM14C, SNRNP48, PPP4R1, ZNF302, PRKCQ, ENSG00000270607, CNTFR,
AC015819.2, ENSG00000279771, LOC102723834, PHKG2, HOXA10, ELOA, BOLA3, KIAA1191, AC051619.7, ENSG00000237892, LOC124900473, HLA-H, SIRT3, ENSG00000274430, KDM1A, MITD1, ZNF17, UBE2D3, SLC39A3, AL160290.1, CFAP210, DYNLT3, NUDCD2, KRT13, PPP1R27,
DACT3, MSRB1, GLUD1P2, ENSG00000226853, C5orf22, EIF4A1, RUFY2, RN7SL832P, CLEC16A, CFAP410, ENSG00000261832, PDLIM1, ENSG00000283155, PKHD1L1, TTC21A, MTMR7, ENSG00000227227, GALNT16, CFAP221, TRAV29DV5, ZBTB9, AC023794.5, FBXL4, TRAM1L1, H2AC15,
AC004754.1, INPP5J, ENSG00000244627, MAP3K15, LZTS2, SEC24A, CACNG6, PYCARD, PKDCC, ZNF625, CD34, THPO, NEXN, FLT4, MSR1, CFAP70, HDHD2, LOC124903037, DCLRE1B, CCDC78, KCNK5, LRRD1, ADAM9, USP21, RN7SL736P,
MIR373, VSX1, AC007991.3, GALK2, AGBL4-AS1, ENSG00000267001, PELATON, CDK5, ENO4, GPX7, DUS3L, NHS, HINFP, AGBL5, MICOS13, PUS7L, SCAP, KRT15, B3GALNT2, BOLL, LINC00445, PSORS1C2, RASSF5, AL390860.1, ENSG00000226536,
RNA5SP528, ENSG00000267325, NPY5R, MPHOSPH10P1, H4C6, PPM1J, ASIC2, COQ10A, AARS2, PSPHP1, AC011518.1, ENSG00000253653, AC011352.1, ENSG00000266950, ZBTB5, NIPSNAP2, LINC01108, EVI2A, PGC, ENSG00000237276, PSTPIP2, SIRT6, COL5A1, OR10H2, SIN3A,
AC010761.6, FBXW11, SPAG6, MIR7155, LRIF1, SLC28A3, LINC00543, ENSG00000281162, ENSG00000205464, EML2, OSBPL9, SLC25A23, ZNF792, ENSG00000260031, S100A9, CFAP96, TMEM237, PLCE1-AS2, ENSG00000215483, EPCAM, CTNNB1, CCDC34P1, MYT1L, PRNCR1, LOC105370777,
LINC00173, STIL, MIR550A1, ENSG00000270299, LINC02614, ENSG00000224436, ARHGDIA, GATAD2A, H2AC10P, SNORA5A, ENSG00000251516, ENSG00000244300, LRRC41, ENSG00000275359, ENSG00000273084, EEF1A1P8, PTPA, ENSG00000229435, PPM1M, ENSG00000257137, GALNT14, FANK1-AS1, FAM27C, ACKR3, ITLN1,
FZD9, ENSG00000271353, ABCD3, LINC01285, AL356481.3, RET, PINX1, PSORS1C1, MORC3, ENSG00000254635, ZBTB35, IQSEC3, RNVU1-21, SNORD65, ENSG00000251161, RUVBL1, ARHGAP9, RN7SL442P, ENSG00000273433, SOCS5, AL049775.3, FRMD8, MRPS14, PITHD1, NAGK,
PREP, EPOR, INSM2, SRRM1P1, ASIC4, TIPE3, LIPT1, UGDH, AKIRIN2, EVI2B, IGSF22, TRAV5, CRK, UBASH3B, C20orf141, ENTPD3, C10orf53, NEDD4L, KLC1, CPEB1-AS1, ENSG00000267591, GRIP1, AC138512.1, MTA3P1, MFF-DT,
CA11, PEX2, ENSG00000250666, ENSG00000268061, ZNF79, COLGALT1, ENSG00000257820, CYRIA, AP001476.2, LOC101929073, ENSG00000227203, RNF6, RCE1, DHX30, RNA5SP408, MYO7B, PSMD6, KLRG2, SHCBP1, MDN1, ZEB1-AS1, RPS17P6, ENSG00000233117, NDRG1, ARIH1,
AL596244.1, ENSG00000247199, SNX22, TRIM44, PPP1R7, ENSG00000258851, MIR34AHG, PON1, EPS8L1, CCDC192, BEST2, C1orf87, RPL39, FSCN1, FBLN5, ENSG00000227398, LGI4, UBE2D2, TOP1MT, PRDX2, ENSG00000269038, HM13-IT1, SLC38A6, AL162386.2, ENSG00000226652,
NKAPD1, TIPRL, ZC3H15, WDR4, NDUFS2, MIR4449, VPS18, HLF, ENSG00000184012, RNU6-1095P, GOSR1, HOXA11-AS, ENSG00000233643, ENSG00000256028, CFAP65, SERPINE2, KMT5A, ENSG00000252409, RPS2P34, TSPO, AC020905.1, ENSG00000234571, ENSG00000145075, VWA5A, HLA-DQB1,
STAG3L3, ENSG00000259987, PIGS, MCL1, ENSG00000231170, UBL5, GOLM2, INVS, TSEN2, ENSG00000273537, LINC02848, CCBE1, IAH1, C16orf86, SORL1-AS1, TDP2, ATF3, PSMA3, EHBP1L1, SHC1, LRRC23, ALG14, ENSG00000204860, RUNDC3B, C5orf15,
ENSG00000213888, MASTL, AL117332.1, ENSG00000259265, VCAN, LINC02289, RPL3, ENSG00000243304, AC026471.1, LOXL1, ARHGEF38, CTXN1, AC097639.1, EFHB, ITGA7, TRPC6P9, PDXDC2P, KIF13B, IGFBP1, PRMT1, ENSG00000253853, CNEP1R1, ZNF486, CHN2, LRRC59,
TRBV10-3, RSL24D1, LINC01684, AC005920.3, LINC02243, ENSG00000239881, PLOD2, SDAD1P1, AL355297.2, RNU6-863P, LOC105377261, AC100861.2, LUARIS, LINC03143, SHARPIN, ZNF559, BCRP8, GCLM, AC092140.1, FAM227A, ENSG00000281446, BACE1, L3HYPDH, FHDC1, TBP,
CRPPA-AS1, GPR63, HJURP, LINC00839, TMEM132E, PTPRM, TRCG1P, MAP7-AS1, ETV6, P3H4, TXLNG, INAVA, SP1, SLC38A11, ENSG00000272476, NLRC5, ENSG00000255641, ZFP64, ENSG00000253618, DHX37, FAM110B, HIF1A, EOLA2, MIMS2, ENSG00000248668,
ANKZF1, SELENON, ENSG00000232065, ZNF225-AS1, ZNF219, RBMS3-AS2, MIR1302-3, ENSG00000213630, ENSG00000268790, TMEM45A, KCNV1, PLEKHF1, TMEM106B, ADAMTSL3, RN7SL446P, ODAPH, STEAP3-AS1, LOC105369558, AC233976.1, MYCBP2, SCN2B, BSCL2, ENSG00000227634, ENSG00000255016, ATP5F1A,
RNF144A, NCOA1, SYDE1, TIMM17B, IGHVIII-38-1, GEMIN6, C6orf120, HOXC9, FAM222A, TRAV6, ATOH8, SOX9-AS1, CDK5R2, UBXN11, DLX6, AC132872.1, HLX, ENSG00000249249, CHRAC1, NALF2, WSB1, MGP, FAM157D, MIR205HG, ELAPOR1,
RORA, CTF1, STXBP3, SV2A, ENSG00000236894, APPL1, TMEM177, AP004609.1, LOC124900192, MCU, FCRL1, RRAGC-DT, CREG2, DENND1A, ENSG00000280125, ENSG00000250387, ANGPT1, LOC101930276, THAP8, PCBD2, NAA50, TP53INP1, PPP1R16A, SMASR, ENSG00000234721,
NDST2, LOC105377134, GPHRB, ARID1A, MIR4645, MIR4519, SNORA37, ENSG00000235910, ENSG00000256803, NIPAL1, ENSG00000281311, AL138963.4, TRPC1, PAX5, TXNDC5, RNF24, ARG2, ENSG00000239719, PRKCZ-DT, OTOS, RAPGEF4, ZDHHC11, MIR615, AZGP1P2, PCOTH,
CD101-AS1, HAUS5, NDST1, MGAT4C, AC019254.1, SLC11A2, TLE6, EIF2B4, AC012366.1, FIGNL2-DT, ZNF573, SNX13, RN7SKP258, RUNX3, AP000757.2, BDP1, CCL17, ZNF233, ENSG00000272273, RN7SL225P, ENSG00000274605, RTN2, GGTA1, ZBTB26, CROCCP3,
ATP2B1-AS1, MTMR1, TMEM11-DT, ADGRF4, NKX2-8, MTERF4, OAT, PDXP, CCDC117, ARPC4-TTLL3, ESPN, CPSF4, ENSG00000226912, SHH, ENSG00000263682, CD24, U62317.1, NECTIN2, ENSG00000280354, BAMBI, LGALS1, SNX8, FLRT2, CLMN, PRRT4,
LOC105378933, MIR6720, ENSG00000258197, TMEM115, TRIM38, SYNPO, IDE, ENSG00000229629, SMAGP, METTL27, COPS3, STK32A, PRNP, PREX2, ATP7A, ENSG00000235354, EFNA3, RAVER1, FABP5, SENP3, LOC102724594, NIPA1, WASF2, OBI1-AS1, RNF7,
LOC124900609, POGLUT2, PCLAF, SMURF2, ENSG00000280152, ENSG00000218976, ENSG00000268080, AKR1B10P2, ZNF43, DAB2IP, TAGLN3, CFAP251, ENSG00000225416, ZNF414, MIR1208, LPCAT1, ZFP36L2, AL513304.1, GATAD2B, GATA6, ENSG00000256779, C16orf46, AC006116.10, ZNF333, PACRG-AS2,
AL356441.1, RNU6-263P, ASTN1, NCKAP5L, ENSG00000279879, HAS2-AS1, HNF4G, TK1, ENSG00000271099, HGH1, OAS3, H3C1, MAPK13, AC007405.2, AC005606.2, PCSK6, CAP2, UBL7, PEBP1, ENSG00000275201, ENSG00000253257, ALDH3A1, ENSG00000279119, LOC105371083, YME1L1,
SP2, RPL37A-DT, PRKAA1, PLA2G2E, XPA, LIF-AS1, UQCC1, AC114956.3, PLEK2, ENSG00000268669, C17orf67, TEX55, AC009720.1, DOK2, MOCOS, AC000035.1, IFITM3, ZFAND3-DT, UCHL5, LOC105369728, CPA5, AC008537.4, AC092117.1, ANKRD20A18P, DDX11L10,
MT-RNR1, ATP5MC1, SLC25A1, RPS21-DT, LTF, AC099314.1, AQP11, AP001970.1, FLRT3, LOC124904642, LINC01876, CDKN2D, ENSG00000223714, GRIA1, AC118755.1, TFAP2A, ZNF572, JAK3, CNP, ENSG00000279755, LOC105374655, GRN, TPCN2, SNAPC3, DYNLT4,
AC004597.1, RING1, DDX6, MRPL42, HLA-DMB, GATD1, ENSG00000279572, GTF3C2, MIR1537, WASF1, RNA5SP86, MIR320C1, RPRM, SMC2, CNTN5, HSD17B4, TNRC6B, DHRS4, C16orf95, MYL11, ATP13A4, SSU72, ENSG00000282912, ZFAND4, HLA-J,
AC139530.1, FBXO6, C8orf48, ZNF614, ZNF610, ENSG00000176998, TMED5, LOC105375875, ENSG00000279842, MINDY3, LOC105375743, AC005225.2, ENSG00000244301, CCDC169-SOHLH2, APRT, AC009486.1, ENSG00000263809, LOC105371200, VPS4B, ENSG00000256206, MPV17L2, MIR1915HG, GNL3, TFCP2L1, AHCYL2,
ENSG00000213976, SPO11, AC087392.5, ENSG00000256351, DPY19L1, RGS8, EXT2, RN7SL700P, ZMAT4, AL031668.1, RAB1B, UCK1, ENSG00000232594, ENSG00000201423, C11orf86, ATP8A2, AC012368.1, ENSG00000261727, ISCA1, ENSG00000229421, ABHD8, NIM1K, METAP1D, ENSG00000279845, AL161645.1,
KIAA0930, RBM48, SMG5, ZFHX4, TRBV12-4, RNA5SP530, ORAI3, SUGT1P1, EFNA1, UCHL1-DT, HSPH1, SGTB, STX5-DT, ENSG00000245526, PWP2, SMARCE1P7, ENSG00000228917, BICD1, CASP4LP, RNU6-952P, SPANXA1, ENSG00000270788, DHRS7B, LZTS3, CEP164P1,
ABAT, PDSS1, TMSB4XP4, MIR34B, HINT3, CTXN3, C7orf57, FIBCD1, AC010336.6, SAMD12, NISCH, ENSG00000237499, COX14, UBXN1, SPRED2, DOK1, EIF4G1, HOPX, LAMP1, ENSG00000230021, ATP1B2, ENSG00000228624, HDAC7, ENSG00000276919, CEP120,
OCM, ALDH16A1, RAP1B, ENSG00000270228, ENSG00000132204, BMPR2, HNF1A-AS1, TMEM183AP5, RNASEK-C17orf49, HNRNPL, TFPI2, GPR137B, CZIB, HDHD3, ATP11B, CENPF, DIS3L, MYO18B, GIMAP7, IL4R, ENSG00000278822, CHCHD5, VMP1, AC006441.1, MYB,
C11orf58, EMP1, NTSR1, LVRN, DIRAS1, CPSF2, ADGRE3, MPP3, RDH14, ZNF793-AS1, RN7SKP193, SNORD110, ABHD16A, SNORD96A, RNF212, ENSG00000279394, SSTR2, UCN2, ARHGAP26, KMT2E, ORMDL2, POMT2, AC005736.2, ENY2, CIB2,
CREB3L4, MANF, AC008738.7, ESYT2, MS4A8, SPACA3, AL358790.1, GPR137C, PRKD1, ZNF222, DLGAP2-AS1, FRMD3-AS1, AC010547.2, ENSG00000229046, ENSG00000213247, CDK11B, NUB1, GDNF, ECEL1, ADCY3, CHRNA1, NCAM1, RNU6-665P, NDUFAF5, FASTKD4,
CDH4, RNA5SP478, AC087388.1, TC2N, ENSG00000269533, TTC23, ZNF311, PRELID2, LOC105370024, DCTN6-DT, NEK5, LINC01635, AIDA, ZNF215, ASS1, AC073288.2, PRPF19, TM7SF3, TARS2, SMIM10, AL161638.2, MED15, SLC26A5, EDAR, MDH1B,
SIRPB1, SH2D6, MIR1293, ENSG00000174408, SLC38A8, FPGT, KIF18A, EPS15-AS1, EPN1, WDR54, AK3, GULP1, ENSG00000272250, ENSG00000270069, TUBGCP3, AP4S1, PTTG1, ARSA, KIAA0408, RN7SL672P, TCEAL9, RAB38, ENSG00000267472, ATP8A1, UBR7,
RASL10B, EXOC7, CRMP1, OR7E18P, PREPL, DECR2, KDELR1, USP19, GTF2H1, AKNA, ENSG00000214289, MIR4309, CYP27A1, NSDHL, TEX46, MAN1B1-DT, ENSG00000254190, FAM163A, SAT1-DT, YAE1, PSMC2P2, ZNF138, AC099343.2, ENSG00000257379, CLNS1A,
ENSG00000274086, PADI4, SERPINA5, MIR3188, AC104653.2, SCNN1G, MIR550B1, TTLL3, IMPDH2, ATF7IP, EIF3L, CCDC85A, LOC101928495, KCND2, BCAS3, GBA1, TMEM97, PNISR, ENSA, AQP1, GIGYF1, DENND6A-DT, MIR1273C, MIR8075, ENC1,
TFB1M, HORMAD1, TRBV7-9, AC064836.3, SKA1, LINC01778, ITGA10, RPAP2, IL22RA1, SIX2, MIR30A, PRADC1, ZNF549, AC021594.1, TTC39C, HNRNPUL1, SIRPG, NSMAF, PIGX, AL121761.1, ENSG00000279862, RBM26, NIF3L1, RPL31P25, H2BC10,
SCLY, ENSG00000234789, AL512598.1, CCDC157, ADH7, PCDH10, ACSL4, H2BC13, PRSS57, AL162713.1, DMC1, ZNF492, IRF9, GGCTP1, F2RL2, DOCK8-AS1, PXDNL, SLC9A6, RLIM, AC079907.1, TTC31, DICER1, CAGE1, AGPS-DT, SPDEF,
CCL26, NUDT14, NHEJ1, RPL21P25, HOXD10, LHX4, VTI1A, STAG2, AL137026.1, ENSG00000270316, ENSG00000261416, DPEP1, TSC22D1-AS1, LINC02643, RAB3IL1, ZYX, AC048341.2, NUCKS1, LRRC71, NARS2, MIR27A, ORC3, TAS2R1, ENSG00000251682, SERTAD1,
DEUP1, ENSG00000236643, HYAL2, CWC22, ENSG00000271333, CPEB2, ENSG00000253865, TPM4, ZNF587B, ENSG00000259380, ACTR5, SPNS3, PTPRA, GRM2, ENSG00000273015, CCDC24, AC004801.3, B4GALT3, BMI1, MIR124-2HG, LCMT2, ENSG00000248015, RTN4RL1, ENPP3, BHLHE41,
ROR1-AS1, ARMC6, ST8SIA6-AS1, CHAF1A, ENSG00000275942, LATS2, RPS6KA1, ENSG00000267452, SNORA67, CIDECP1, ENSG00000237054, GPC2, DANCR, AC007922.1, NUP107, AMDHD1, ENSG00000264914, AL451042.1, EMID1, ENSG00000272741, PPP1R2, ITGB5, ELL, AC009139.1, CLCN5,
RGS19, RAB35, FAM89A, ENSG00000168852, EPHB3, CPNE4, SELENOP, LOC101927253, STEAP3, ENSG00000271741, ENSG00000261459, TATDN2, ARPC3, CEP104, RASAL3, AGK, VPS50, FPGS, PBDC1, CMPK1, TMCC1, HEG1, XRCC3, SERTAD3, RNU6-1201P,
ZNF619, PLPP4, TMOD2, QRSL1, CCDC22, ENSG00000203804, PDE4D-AS1, VAMP1, SCG5, RPL23AP89, CCND2, MMP1, ENSG00000259280, IL6R, AC007881.3, TNFAIP2, AF067845.5, ENSG00000237831, ZNF148, NCOA3, ZNF319, PTGER1, ENSG00000213028, INTS4, FPGT-TNNI3K,
C3orf80, ZNF473, FAM86HP, PDE4D, SACM1L, PDZD4, ENSG00000276229, CHEK2, SAFB, B4GALT5, ENSG00000273623, CBLN1, CEP83, MUC3A, C19orf81, ENSG00000270500, IRF2BPL, SLC1A3, AC021146.12, KLK11, MTHFD2P7, MRPS7, MIR3143, CSF2RA, LINC01956,
FAR2, AC010907.2, JAM3, ENSG00000224467, NUDT16-DT, ENSG00000260714, ZNF558, LOXL2-AS1, IL11RA, PROSER1, QTMAN, AC017104.3, ENSG00000272384, MCPH1, SP4, LARS2, GNA13, ENSG00000213786, ENSG00000235115, COMMD8, STMN3, TMEM191A, SYN3, EXOC6B, MKRN2OS,
PHEX, MIR1275, TYR, DCUN1D1, GID8, IPO9, ENSG00000236939, PIK3CD, RAP1GAP, OSR1, STK16, PKNOX1, MIR526A2, JAM2, LOC124906209, COX6B1, USP27X, INPP5A, CHEK1, AP001160.3, RAB6C, AC087893.2, ENSG00000230428, AMPH, HAS3,
ENSG00000276528, AC067751.1, CHRNA3, CDK6, CDCP1, CCDC102A, PODN, WFDC1, ATP6V1C1, IGF2, FZD7, PLPPR2, DDX1, RCN3, DHRS4L2, IGF2BP2-AS1, SNORD14E, SLC7A8, PIGP, PDZRN4, NEFM, WDR90, SPAG8, LINC01287, FTX,
CENPI, HACD2, AL365184.1, ENSG00000258815, MMP11, PELI1, AL162258.2, MCAT, GCSAML, RTL9, ANKRD62P1, RAB5C, ENSG00000230739, AL590867.1, PGAP4, KRCC1, ENSG00000272281, DEPDC1B, ENSG00000283554, ARHGAP44-AS1, HISLA, KIF5B, SMARCD3, NEK2-DT, ZNF717,
AL360270.3, NXPH1, PPP5D1P, CALY, COPS7B, ENSG00000224711, SLC17A5, ENSG00000272081, AC009336.2, DBN1, AC098614.1, TNRC18, RXFP3, RNU6-859P, CNBP, CD48, ZNF107, AL359711.2, VWC2L, MX2, LOC101929609, BMS1P4, CLSTN1, MX1, AC055811.1,
PRPF31, LINC02898, ENSG00000213926, POLM, VPS37B, SMARCD1, CTSZ, GPN3, ENTPD7, PRR35, GPAM, TARDBP, OR10S1, PPM1K-DT, SFTPA2, FCRL3, ENSG00000183148, NDP, LINC01376, TMEM209, PDXDC2P-NPIPB14P, FBXO9, ATG101, C12orf75-AS1, BLOC1S2,
KLHL25, PNRC1-DT, UBA52, RPL37A, TTLL13, CSRNP3, LSM14A, CBY1, MGST3, THRAP3, STK4, ENSG00000250348, ENSG00000283156, RTF2, SNORD70B, ENSG00000279332, KMT5AP2, BLTP1, TBC1D22B, RBM33, KLHL18, ENSG00000266673, ERBIN, LRRFIP1, DIPK2A,
AC006435.1, FOXD1, FHIT, RPL21P90, ENSG00000260350, TRABD, MIR3659HG, ODAD2, PCDHGA7, RCOR1, SYS1-DBNDD2, EMC1, LMBR1, ZNF214, AL031710.2, ELANE, SUZ12, ENSG00000261717, C13orf42, CRYZL2P-SEC16B, ZMYM5, ZMYND10, MIR670HG, NDUFC2-KCTD14, PLPP3,
NETO1, AC027682.6, KLHDC2, PANK1, SNRPG, CNFN, TYROBP, UBN2, MIR3158-1, PDE2A-AS1, VTRNA2-1, ENSG00000228953, ITGB2-AS1, ENSG00000227014, ENSG00000224616, STK11, BIRC5, RAB33B-AS1, PAXBP1, NARF, ENSG00000243961, TEX2, LAMB3, MIR4479, C19orf47,
AC112187.3, CSTPP1, KDM6B, TAF6, ENSG00000268163, DNAJC6, DGKB, RNU6-293P, RNU7-153P, MTBP, COA5, SACK1D, ENSG00000283189, ENSG00000229751, TNPO2, CIT, STPG4, CPNE7, AKAP8L, CDC50A, ST3GAL5, ENSG00000234193, MIDEAS, AC005288.1, LTBP2,
AC021491.1, RETSAT, ENSG00000264148, SPMAP2, ENSG00000279698, GINM1, ENSG00000266076, MT-TL1, ACOT7, AC009779.5, SETDB1, FLJ12825, ENSG00000267642, ENSG00000260469, ACSM2B, DHPS, ENSG00000260806, VRK3, LACC1, DIPK1A, ZNF451, WDR73, LOC124905173, BST1, PITPNC1,
SLC4A7, MIR17HG, PDCD7, AC093249.2, GADD45B, KLHL3, LINC02633, SUN1, PDS5A, AC108488.2, ARHGAP15, LONRF3, SULT6B1, NLRP3, MPRIP, HYI, P3R3URF, FAM149A, ENSG00000279555, ARPC5L, ENSG00000254979, PARP12, GABPB1, TPP1, SCAMP1-AS1,
THAP11, OTUD3, RTP3, DCD, EZH2, ZNF324B, DDX3Y, GSE1, MIR4435-2, AC136475.7, FAM86MP, ACOT13, CFDP1, ENSG00000226048, LOC105372988, PCDHB1-AS1, NUP37, POLR1C, ZBED11, USP8, SPX, LINC00602, DDX5, HYI-AS1, USP32P1,
C3AR1, GDF6, VPS53, GCH1, ENSG00000259425, VNN3P, VWA7, EARS2, AC025822.2, RPL18AP10, XK, CYP2C8, GOLGA7B-DT, RNMT, AC090527.3, CNIH3, RPP14, ENSG00000213543, PLEKHA2, MIR27B, FECH, ENSG00000234026, EXOC4, MT-ND1, RPS5,
FLYWCH1, SRSF8, ENSG00000258026, RGS7, CBX4, FUS, IFITM1, JPH3, AC145207.2, VENTXP2, FBLIM1, SP5, LMOD1, WDR75, SAP30BP, AP005273.1, SOCS3, ENSG00000268889, LINC01569, ENSG00000253913, ZSWIM9, ERG, NPPC, TAF4B, ENSG00000198555,
AC096649.1, ENSG00000259353, CDC45, WDR37, AC008443.4, DNAJC27, ENSG00000261029, MAPT-IT1, HK2-DT, IGFL2-AS1, DAP3, OLR1, COMMD5, ADD1, SREBF1, AC005746.2, E2F6, ENSG00000261647, RAMACL, HMGN3, COQ8B, HMGN1P33, LINC01812, ENSG00000271040, FAM120A,
AP002770.1, FTCDNL1, BUD23, MIR6068, ZNF180, CSE1L, RNF139-DT, DMD, MSLNL, MSANTD4, ENSG00000258038, TRBV8-1, POP1, ENSG00000258777, CDCA7, AC144450.1, PTDSS1, AC022001.2, MR1, TP53I3, GATA2, AGAP2, CSN3, DNMT3A, SLC39A14,
CHP1, GAS2, HERC3, DCUN1D2, LOC283038, GGT5, LIAT1, SLC35G2, NUMA1, YIPF5, IFIT3, PRDX3, SERPINB6, ENSG00000272980, MTSS1, ARMS2, TEX48, PTPN23-DT, KDM5C, TTLL12, PDCD1, ZNF684, XPO5, LRRC8A, MIR451B,
KCNJ14, ZNF676, ENSG00000261831, KCNH3, ENSG00000258569, SLC22A16, CARHSP1, SRCIN1, SLC25A13, AC073517.1, AZIN1, ZNF75A, SFRP2, ENSG00000233891, PELP1-DT, CPD, CDH26, PPP1R35-AS1, AC114730.1, UBE2V2P4, MED28-DT, METTL14, FSAF1, SPCS1, IL27RA,
CRISPLD1, FIRRM, VLDLR, ERCC6L2, TSPAN6, CAMSAP1, AP1M1, AGPAT5, IMPA2, ENSG00000279275, HDAC10, TRMT6, ZKSCAN7, PLD3, FRG1CP, MYCN, AVPR2, INTS8, PIGZ, AL691482.3, RNASET2, LINC01205, NCOA7-AS1, SMYD4, MYO1B-AS1,
STAT1, SLC25A37, SND1, LINC01198, BTN3A1, PVALEF, LOC100533852, TPRA1, ENSG00000256969, FH, ENSG00000265982, ENSG00000263627, AAMDC, SMCHD1, LOC100420347, PFDN2, RXFP1, FAT3, NAPB, AAR2, CDH9, DDAH1, ABL1, ZDHHC15, SLC15A2,
GRK3-AS1, CFAP298-TCP10L, TACC1, KRTAP4-2, AC024610.2, SNRPF-DT, AL592424.1, ARL5B, AC017048.3, LENG8-AS1, CDC42BPA, TSPAN18, ENSG00000266036, ATRX, F13A1, MYO15B, GOLGA8A, FBXL20, ENSG00000268230, NAA35, RC3H2, ZDHHC3, AC005912.2, H3C12, COL18A1-AS2
